Gene list: RPMI8402
Species: Homo sapiens
Database: Harmonizome dataset CCLE Cell Line Gene Expression Profiles
Description: Human T cell acute lymphoblastic leukemia cell line; established from the peripheral blood of a 16-year-old woman with acute lymphoblastic leukemia (ALL) in 1972. (BRENDA Tissue and Enzyme Source Ontology, BTO_0001880)
Set type: cell line
Association: gene-cell line associations by differential expression of gene across cell lines
Measurement: gene expression by microarray

High expression (610):
CYSLTR2, TMEM132D, LMO1, LINC01550, CELA1, GLP1R, GIMAP1, CMTM1, GIMAP6, ZBTB8A, KIF2C, ORAI1, GIMAP2, NR2C2, SEPTIN6, PTPRD, GUCY1B1, NUP54, ARMH1, SHQ1, CD40LG, C14orf39, GIMAP4, GIMAP7, TMEM132C,
CCDC138, ANP32B, QRICH1, GXYLT2, RHOU, SP1, HP1BP3, STAT5A, MED28, LINC00051, ZNF354C, TCF7, PIGY, LINC01148, ZAP70, MSL2, NEIL3, ZNF445, PPAN, SMARCAD1, HES4, SPTAN1, OR3A2, TRAV36DV7, SNHG8,
PIK3C2B, GRSF1, RNF168, ARID1B, ABCG1, ELMO1, CHTOP, SPNS3, GALNT6, PRR11, MED12L, ZNF22-AS1, C20orf203, CNOT6L, BCL11B, LOC100506124, L1TD1, NDST3, MYO7B, TRAT1, CD47, MND1, C8orf44, USP44, TRAV30,
PBRM1, OR3A1, ASB17, GNRH1, RAD54L2, SRBD1, SAYSD1, DYRK1A, ABRAXAS1, ELOVL5, LIN54, YPEL1, MED12, GCNT1, LZTFL1, APPL1, CTNNBL1, CD164, THAP9, NRXN2, ZBTB21, PLAAT5, NKX3-1, PEBP4, UBXN7,
ANKRD17, LRRC37B, NUP98, RAD21, CGGBP1, NUCKS1, SMARCC1, RHOXF1, CKAP5, INCENP, UBE2D3, ZNF22, IGHV4-34, CKLF, ZNRF1, DNAJB14, GIMAP8, CENPA, ERVFRD-1, LIN9, BOLL, HADH, CCNI, NPAP1, FBXO44,
CXorf65, CYTH1, RUFY3, CENPU, MED13L, CMTM2, CENPE, MTF2, SACM1L, N4BP2, DCP1A, CD34, OXSR1, NCOR1, RANBP9, WDR48, KMT2A, RACGAP1, CIT, RAD54L, ATXN7, ITIH4, SEC24B, FBXO42, VANGL1,
CPSF6, POC1A, CEP57, TFDP2, CCR9, H3-4, ADA, RANBP2, GSTCD, ULK4, CLDN5, ERG, NUDT10, TAS2R5, STAT5B, TAS2R4, CDADC1, DNMT3B, BAP1, CNOT10, SCAI, FAM124B, CYMP, CEP57L1, CEP70,
PROSER3, KIF15, LCK, ARHGEF6, DNMT3A, ST7L, ADPRM, KRT2, HECW1-IT1, MPP1, TENM4, ZNF493, CRLF3, SHFL, SLC4A8, EXOSC9, ZGRF1, ZNF85, MFAP4, IKZF4, MCM3AP-AS1, ATP6AP1L, TOP2A, CBL, CEP85L,
C9orf72, AURKB, UBASH3A, TRAF3IP2-AS1, ARMC12, FRMPD4, SAXO4, LOC100506606, CCR8, ZNF391, POU4F1, NCK1, SLC1A7, CHST11, ATF2, LKAAEAR1, KRT73, FCHSD2, H2AX, GTF3C5, MLH1, B3GNT2, NEK1, ADNP2, ADA2,
PAQR3, IL2RG, CD3E, SLA2, KANSL3, DENND6A, TBC1D31, CD5, BUD13, VHL, TM7SF3, LCT, BTN1A1, CRBN, WRNIP1, MAPKAPK5-AS1, PCMTD2, LOC100506082, SIX6, TMEM268, FOXJ3, ASH2L, PTP4A2, POLE, FGFR1OP2,
LINC02693, DCK, DAND5, PGGHG, SNHG1, LRRC70, CASP6, CCSAP, TMPO, PAK2, ZC3H8, SMU1, SLC19A4P, SYCE2, CCNA2, DOCK8, OR2L13, DEF6, TRBC2, NOP53, XPOT, EXOG, H4C3, LRRC52, CIAO3,
RGL4, CSTF2T, TPX2, DIDO1, PLCG1, MACROH2A1, EPHB6, COPS4, TSPAN7, LOC100505920, NCBP3, RFX7, GKAP1, ALDH1A2, LEF1, LOC646214, EXOC6, ARIH2OS, FOXR1, CPNE1, AJAP1, FBRSL1, TCFL5, TRAV22, INHBC,
ASB3, TTC9C, CHD6, LRIG2, NINL, TEX19, PRAMEF12, RHPN1-AS1, MYB, CD3D, RAB3D, TNRC6C, OR14J1, TRIM65, TAF8, PDE7A, NCOA6, CD3G, DNTT, KLRA1P, CIRBP, SECISBP2, HNRNPD, PLRG1, KDM5A,
HSD17B11, GDF10, DPH5, TEX12, TAAR2, SDE2, PIKFYVE, NSD2, CLIP3, HMGB2, NOTCH1, CTCF, LOC284661, YTHDC1, FADS1, NKAPD1, RUNX1, MISO1, SPIN1, SMARCC2, C2orf68, RUNX1-IT1, CIP2A, UMODL1, SETD2,
ARID1A, GNA15, TNFRSF4, SH2D1A, GPBP1L1, ZNF639, SNRPA, CRYZL1, TMIGD2, FANCD2, NUCB2, YEATS4, LINC02210, BLTP1, ZXDC, TCAM1P, NKTR, KRT1, CTSG, TASOR, CD6, TUT4, RPP30, LAX1, LOC100507600,
OPALIN, GABRD, SEMA4D, ARF2P, RAB37, VN1R1, C9orf43, CNTRL, CASC15, LOC284023, SENP1, AP1AR, PECAM1, SDAD1, KRTAP4-3, PDIK1L, RPL15, CCNB1IP1, DDX42, TRAPPC11, WNK1, SET, ATG10, LOC100506274, ACVR2B,
WT1-AS, C4orf46, ZNF577, SCN8A, KDM1A, ELP5, FRYL, MUTYH, GBP4, DNAJC27, ADGRG3, NFATC3, NCAPH, SETD5, C21orf58, ABHD17B, SCN4A, NONO, ZNF345, IGHV3-9, PRKCH, RFC1, NASP, STAG2, JAK3,
HDAC4, MAP4K4, CD2, H2BC17, FLT1, HCFC1, IQCB1, CHRNA5, HHEX, PHF3, ICAM2, CAMLG, DCAF15, EBF4, KLHL8, HLTF, DHX8, USP1, USP47, RIC3, CSRNP2, CR2, SYCE1, ECRG4, PHGDH,
FMNL1, SYF2, CASC3, NINJ2, METAP1, TCP11, LINC01561, GCH1, PAFAH1B1, SIRT3, CDK6, NEMP1, PCNX4, CARF, TNKS2, TASP1, ITPR2, LOC728743, ETV6, PPP3R1, GPATCH8, ZNF148, SIKE1, CAT, SUZ12,
PRKCQ, VCF1, ZNF169, ADCYAP1, OGN, POLQ, RGSL1, MTHFD2, C17orf75, HSF2, GSC, GPIHBP1, LY6H, RFWD3, PLK4, POLR1H, SSBP3, GOLGA2P5, TCAIM, VAV3, SEC63, KDM6A, IMPDH2, RAF1, STOX2,
ZMYM4, SCARF1, ZCCHC8, HES1, TAF1, LOC100130357, GSK3B, SPATA46, HNRNPH1, CORO6, KRABD2, TSTD2, SGO1, ARHGEF26, TFRC, ATP2A3, ZBED3, LOC283194, KCNK5, ARHGAP19, PSIP1, FHDC1, OR7A17, ZNF501, ATP2B4,
LINC00588, GRIPAP1, KHDRBS1, FKBP5, RBMX, KCNJ9, BIN2, SEC24B-AS1, AP5B1, OR5P2, CARMIL2, STK26, H1-10, G3BP2, KCNK17, CCL16, SMIM24, FLJ38379, CCDC14, ZBTB44, CCDC34, STRN, LOC100130872, GATAD2B, SCN2B,
NT5M, MAL, BRD2, CPA3, MOB1B, GCM2, AEBP2, ATXN3, IRX1, SPSB4, STAT3, TLK1, SNHG32, TRAIP, CEP135, SOCS7, TXLNA, QARS, MYCN, LBR, ZNF554, ADAM1A, MRPS18C, UBE2C, EIF1,
GPSM2, KCTD19, RPL22, SH3BP5, RPAP2, VN1R5, INSIG1, PDP2, TAF4, RCBTB2, BRIP1, SPEN, KLHL24, DCAF1, NCAPD2, GPR83, ZEB1-AS1, MOGAT2, HERC5, SNORC, RBM6, ZBTB2, SLC7A3, RIPOR2, NUDT11,
ZC3HAV1L, TRMT2B, NEDD1, CATSPERE, GNB4, SHANK3, CCNB1, RNF169, PCNP, SPPL3

Low expression (262):
SFT2D1, GSTK1, NAGPA, UGDH, CCNE1, ZNF622, DAD1, CALM1, SDF2L1, SPATA2L, GYG1, ASL, UBLCP1, ACER3, SMIM15, TRMT11, SPOPL, FPGT, CRELD2, NFKB1, DPY19L3, CAST, ST8SIA1, PEBP1, PLOD3,
VTI1B, S100A5, REEP5, SEPTIN8, GPD1L, PHTF1, POR, SNX14, PPIB, NT5DC2, SERTAD1, AKT1S1, ANTKMT, C11orf24, NDFIP2, TUBB3, COX7A1, ETFA, GARRE1, ZSCAN9, AGO4, ZFYVE21, IGHV1-2, ECI1, ADAMTS10,
INSYN2A, KLHL2, SETD9, SYAP1, PSEN2, MMP20, RALB, H2AC15, TUBA4A, APMAP, HSPA5, ENTPD7, ABCA2, EHD4, SIAE, ANKRD9, CHCHD5, TRIM17, ATP6V0B, NSMF, GPAA1, ATP6V0D1, S100A13, ATP6V1D, C1GALT1C1,
SSC5D, SSTR5, DHX32, COX7A2, TMEM63B, TSPO, MAFF, NDUFV3, TMEM17, CLPB, POFUT4, PLXNB2, RASAL2, RRAS, KRTDAP, FAM185A, ZBTB38, EIF2B2, CD63, LOC375196, LOC100505664, SRXN1, SLC35F5, SHCBP1L, TLCD3A,
RMND5B, ANAPC11, MCRIP2, COMMD5, FUCA2, NUDT16, VCAM1, ALDH3A2, ARHGAP18, NUDT14, NOL3, CAMSAP2, UEVLD, LAMP1, ELOVL1, RHOQ, ZNF410, PPP1R26, HTR5A, VDR, NUDT19, TMEM117, SNX9, CDX4, HPS6,
SPPL2A, CDKN1A, MSANTD2, LRRC75B, MRPL41, RAB1A, FAIM, RARS2, SEPTIN11, SKAP2, TSPAN17, MAPK12, SLC38A10, ATP6V0E1, PLOD1, CTPS2, DCX, SLC30A1, TMEM54, LOC388780, CLCC1, LOC286177, DEF8, SPIRE1, SLC2A8,
PDIA3, SLIRP, CERS1, ERG28, RTN2, PPP2R5B, STX3, COG4, SAMHD1, ZSCAN16, DAPK2, ATG5, SLC2A6, CYP27C1, MAP3K13, FOXD3, CLTB, ZYX, ATP6V0A1, BCL2L2, NR2E3, DYNLT1, ASNS, SFXN3, APOBEC3A,
MUL1, HYAL3, GGA2, PIGH, PFKFB3, SOX18, SH3GL1, TTC38, ALG1, SETD6, LOC643072, SELENOS, ZNF222, DTD1, ATP6V0C, PRXL2C, PEPD, SPATA20, IDE, SNX24, PDXK, AGAP3, PKM, SRRM5, SPA17,
TPRN, KANK2, NPY1R, ACCS, PEA15, TMEM184B, IMPACT, GNA11, CYP4X1, CYP51A1, UCHL3, CCR10, LRRC59, DNAJC4, FCHO2, VAMP3, EVI5, GPD2, YKT6, ZNF483, PGM3, IFI27L2, SGSH, KIFC2, PROM1,
SLC12A4, SLC38A12, NOP10, KREMEN2, MXD4, CD151, DHCR24, IFNE, P4HB, KIAA0319, ABHD11, CCDC126, SLC26A11, RHBDF1, ZNF205, RLN1, MTX3, GSN, VWA5B2, NAGLU, SLC35B2, C3orf52, MCL1, MAPK8IP1, TMEM62,
FSIP1, PRXL2B, SNAI3, P2RY1, UNC45B, LRRC4B, ACVR1, SNX7, PHACTR2, CCDC50, RANBP3L, MLH3
